gamma-tubulin binding
Danio rerio, Gene Ontology annotations

Binding to the microtubule constituent protein gamma-tubulin.

Identifier: GO:0043015
Synonyms: gamma tubulin binding
Parent terms: is a tubulin binding
Aspect: molecular function
Evidence codes: IBA biological aspect of ancestor; IEA electronic annotation; ISS sequence or structural similarity

Genes annotated directly (6):
- bloc1s2 (biogenesis of lysosomal organelles complex 1 subunit 2): enables, IBA
- tubgcp6 (tubulin gamma complex component 6): enables, IEA
- cep70 (centrosomal protein 70): enables, IEA
- b9d2 (B9 domain containing 2): enables, ISS
- cep57l1 (centrosomal protein 57, like 1): enables, IEA
- tubgcp3 (tubulin gamma complex component 3): enables, IEA; IBA
